Organism: Rattus norvegicus
Source: Gene Ontology annotations
Aspect: molecular function
Evidence codes: IDA direct assay; IEA electronic annotation; ISO sequence orthology; ISS sequence or structural similarity

Genes annotated directly (1):
- Fads1 (fatty acid desaturase 1): enables, IDA PMID:24070791; IEA; ISS; ISO

GO term: acyl-CoA (8-3)-desaturase activity
Catalysis of the reaction: (8Z,11Z,14Z)-eicosatrienoyl-CoA + 2 Fe(II)-[cytochrome b5] + 2 H+ + O2 = (5Z,8Z,11Z,14Z)-eicosatetraenoyl-CoA + 2 Fe(III)-[cytochrome b5] + 2 H2O. Can also use a substrate with 3 double bonds (a (8Z,11Z,14Z,17Z)-eicosatetraenoyl-CoA) and add a fourth double bond (a (5Z,8Z,11Z,14Z,17Z)-eicosapentaenoyl-CoA).
Identifier: GO:0062076
Synonyms: acyl-CoA D5-desaturase activity; acyl-CoA delta(5)-desaturase activity; acyl-CoA delta5-desaturase activity
Parent terms: is a acyl-CoA desaturase activity
